Organism: Bos taurus
Source: Gene Ontology annotations
Aspect: molecular function
Evidence codes: IBA biological aspect of ancestor; IEA electronic annotation

Genes annotated directly (2):
- MRAP2: enables, IEA
- MRAP: enables, IBA

GO term: type 5 melanocortin receptor binding
Binding to a type 5 melanocortin receptor.
Identifier: GO:0031783
Parent terms: is a melanocortin receptor binding
